Disease: syndromic X-linked intellectual disability Nascimento type
Species: Mus musculus
Database: Alliance of Genome Resources disease annotations
Description: A syndromic X-linked intellectual disability characterized by intellectual disability with dysmorphic features, including large head, synophrys, prominent supraorbital ridges, almond-shaped and deep-set eyes, large ears, wide mouth, myxedematous appearance, hirsutism, abnormal hair whorls, micropenis, and onychodystrophy that has material basis in mutation in the UBE2A gene on chromosome Xq24.
Identifier: DOID:0060820
Synonyms: MRXS30; MRXSN; Nascimento form of syndromic X-linked intellectual developmental disorder; syndromic X-linked intellectual developmental disorder, Nascimento type; syndromic X-linked mental retardation 30; syndromic X-linked mental retardation, Nascimento type
Parent terms: is a syndromic X-linked intellectual disability
Evidence codes: IEA electronic annotation

Associated genes (1):
- Ube2a (ubiquitin-conjugating enzyme E2A): implicated via orthology, IEA based on UBE2A (Hsa)
